Organism: Homo sapiens
Source: Enrichr library Rare Diseases GeneRIF Gene Lists
Set type: genes associated with a disease
Resource: https://www.ncbi.nlm.nih.gov/gene/about-generif

Genes (120):
BCR, ROR1, RUNX1, MDM2, TYMS, PARP1, NFKB1, CTLA4, MTHFR, TAL1, BCL2, VEGFA, TERT, TLX1, LMO2, JAK3, NQO1, MEIS1, PAX5, BCL11B, ABCC4, FOXO3, CRLF2, XRCC1, HLA-C,
MTOR, FPGS, CXCL12, NUP214, PTGS2, CDK6, NAT2, ERG, ITPA, JAK2, KIT, EP300, GSTP1, DHFR, IL7R, GSTT1, MS4A1, MIR223, PTPRC, GGH, MYB, JAK1, FAS, ERCC2, TCF3,
WT1, NOTCH1, NUDT15, MTRR, HLA-DRB1, ABCC2, GATA3, GSTM1, NBN, DNMT3A, BTG1, PTEN, IL2RA, CASP8AP2, FBXW7, CDKN2A, CBL, ARID5B, TPMT, EZH2, HOXA9, PHF6, NRAS, AKT1, CDKN1A,
HLA-B, CDKN2B, CYP3A5, SLCO1B1, SLC19A1, TLX3, CASP8, HFE, BCL2L11, NR3C1, CXCR4, IGF1R, ETV6, CCN2, CDKN1B, CEBPE, KDM1A, FLT3, MTR, CREBBP, MYC, PBX1, IKZF1, LMO1, ABCC1,
TP53, IL15, CD22, CTNNB1, ABCB1, CHEK1, HES1, BIRC5, TNF, TNFAIP3, MEF2C, KRAS, CD19, ABL1, CYP1A1, KMT2A, NOTCH3, FGFR1, ZNF384, PDGFRB

Gene list: Lymphoblastic lymphoma
